Organism: Xenopus tropicalis
Source: Gene Ontology annotations
Aspect: cellular component
Evidence codes: ISS sequence or structural similarity

Genes annotated directly (1):
- flcn (folliculin): part of, ISS

GO term: FNIP-folliculin RagC/D GAP
A heterodimeric complex that functions as a GTPase-Activating Protein (GAP) Complex for members of the Rag family of GTPases. In the budding yeast, this complex contains Lst4 and Lst7, while the orthologous mammalian complex contains follicular (FLCN) and either follicular interacting protein 1 (FNIP1) or FNIP2.
Identifier: GO:1990877
Synonyms: BFC complex; FLCN-FNIP1 complex; FLCN-FNIP2 complex; FNIP-Folliculin RagC/D GAP complex; Lst4-Lst7 complex
Parent terms: is a GTPase activator complex
